Organism: Homo sapiens
Source: ChEA3 tissue library, colon
Content: genes co-expressed with the factor in samples of this tissue

Co-expressed genes (300):
GPRC5B, TSPAN18, CYB5R3, ZNF521, KLHL4, AFAP1L1, MYH10, PIEZO2, MARK4, ART4, SLC30A3, LDB2, CASP12, RHOJ, PDE2A, FBXL7, FLT4, TM4SF18, PEAR1, MYCT1, TBX1, P4HA3, GNG11, TIE1, TAL1,
EFEMP1, RPS6KA2, GALNT18, FGD5, CNTNAP1, LEPR, LAMB2, TMEM235, VIM, NID1, SELENON, ERG, EHD2, ANGPT2, ABCA4, DIPK2B, KIF17, RPL13AP5, ROBO4, COL4A2, TNFAIP1, GLRB, CDH5, GIPC3, ECSCR,
PLXND1, CDH13, NRG3, TGFBR2, PODXL, HCRTR1, RELN, TIPE3, PXDN, CYP2AC1P, SDC3, ITGB3, TEAD2, CNN3, LAYN, PDPN, NTN4, ESM1, BMP6, PALM, THSD1, KDR, SHC1, SHE, HOMER3,
PRCP, PLSCR4, VAT1, A4GALT, CRIM1, RASGRF2, PDGFB, CDK2AP2P2, NTAN1, ELAPOR2, PECAM1, ABLIM3, RTL8B, GJA1, PCDHGB7, MMRN1, KCNIP1, NUAK1, KIF3C, ZDHHC14, VWFP1, IL6ST, MYLK2, HECW2, COL4A1,
GRB10, RP11-599J14.2, PCDH12, PLA2G4C, NDRG4, LRRC70, FOXC2, FGFR1, THBS1, EPAS1, PXDC1, CAVIN2, AC112198.1, TDRD10, TCF4, MOV10L1, CALCRL, LAMA4, SPHK1, SEPTIN5, LRRC32, QRFPR, DOCK6, TUBB6, HSPG2,
BEND3P2, BMX, FAR2P2, EGFL7, RP11-382A20.3, HOXD9, PLBD2, TIMP3, HYAL2, FLRT2, MSANTD3-TMEFF1, PARVB, RIPOR1, TEK, OR1L8, MPDZ, HNRNPUP1, KANK3, SAMD14, TRPV4, ANKRD55, BCAT1, ARHGAP23, ZNF618, CCDC188,
ENG, DIPK1B, PIP5K1C, SH3GL1, VWF, WWTR1, SEMA3G, PCDHGA4, TMEM255B, NRP2, SLC38A7, LAMP3, SHROOM4, RUSC2, MID2, CSGALNACT1, NRN1, ENTREP1, USP13, RP11-435F17.3, FTH1P15, EDNRB, NINL, EXOC6, RBMS2,
HMGN2P15, MRGPRX4, SIRPA, ALDH1A1, LDOC1, ARMCX2, MRPL50P2, CETP, MAPK11, AC255361.1, PSG8, ANKRD1, CNRIP1, OTOF, ALPK3, CDK2AP1, ZNF532, RP11-101E5.7, SULT1C4, EXOC3L1, PROX1, SEC14L1, PLS3, DOCK9, RAI14,
CD34, CD99L2, TIMP2, GRAPL, MAP7D3, RTL8C, CYP26C1, OPN1LW, SLC12A4, PTGER4P2, KCTD12, RDX, SRPX, RAB11FIP5, PCDHGA9, TMOD2, HEY1, FZD4, CCN1, NALCN, CH17-296N19.1, HOXD8, ZC3H7B, FRMD4A, ADAMTS7,
CLEC4M, AC073621.2, ELK3, ADGRL4, GRAP, RASIP1, STK32B, DNAJC5G, CAV1, NR2F1, ARHGAP31, EDN1, TIPE1, L3MBTL3, BCL6B, RP11-1012A1.7, NKIRAS2, PCDHGB2, ZNF362, DCHS1, CNTNAP3P2, SMCO3, TSPAN14, PPM1F, RP11-693N9.2,
WASF1, DBN1, SASH1, LIMCH1, CARD6, PREX2, HHIP, GARRE1, PCGF2, AC009336.19, WASF3, RP11-51F16.8, SCN1B, ARHGEF15, RIMKLB, GNAI2, ANXA5, PALM2AKAP2, F2R, ATOH8, MAP4K4, HOXD4, SLC39A13, N4BP3, TFPI,
APLP2, INKA1, GNA12, MFAP2, ZNF541, ST6GALNAC3, ECE1, ARHGEF28, DNAAF9, ITPRIP, CNTNAP3, CIMAP1D, MLLT1, GIMAP8, NLGN4Y, S1PR1, LRRC8C, CTIF, PCDHGA11, VWCE, ACTR1A, RASGRP3, MAP4, ASAP1, COX6A1P2

Transcription factor: TCF7L1 (transcription factor 7 like 1)
